Organism: Drosophila melanogaster
Source: FlyEnrichr library GO Biological Process GeneRIF Predicted zscore
Set type: genes predicted for the term from their co-expression with genes already linked to it

Genes (112):
2mit, 5-HT2B, Ace, Actbeta, Alk, alphaSnap, aPKC, Aplip1, Appl, Atpalpha, bchs, brp, Cadps, CaMKII, CASK, cmpy, comt, Cow, cpo, cpx, csw, Ddc, Dh44-R1, DopEcR, Dscam2,
EcR, EndoA, Fife, fred, futsch, fwe, Galphao, Gfrl, Ggamma1, Gr33a, hook, Hs3st-A, Hs3st-B, ICA69, inaE, Ir25a, jeb, Khc-73, Klp64D, Klp68D, ktub, lap, Lar, Lis-1, Lrrk,
Mctp, mGluR, miple1, Nep1, Nep3, Nf1, Nlg2, Nlg3, Nrx-1, nSyb, nwk, Oamb, Octalpha2R, Orco, OSCP1, pan, Pde6, pHCl-1, Plc21C, ppk23, Pur-alpha, qvr, Rab3, Rab4, RabX4,
Rbp, Rh7, rk, Scgbeta, Schip1, Sema1a, Sh, Shal, shi, sick, side, Sik2, siz, Snap25, Snmp1, sNPF, ss, stmA, Sxl, Syn, Syt1, Syt4, Tace, tau, TBPH,
Ten-a, ths, TkR86C, tow, trio, Tusp, tutl, unc-104, unc-13, unc79, Vha100-1, Zyx

Gene list: chemosensory behavior (GO:0007635)
